L-cystine transport
Xenopus laevis, Gene Ontology annotations

The directed movement of L-cystine (also known as dicysteine) into, out of or within a cell, or between cells, by means of some agent such as a transporter or pore.

Identifier: GO:0015811
Parent terms: is a sulfur amino acid transport; is a neutral amino acid transport; is a L-amino acid transport; is a modified amino acid transport
Aspect: biological process
Evidence codes: IEA electronic annotation

Genes annotated directly (3):
- ctns.L (cystinosin, lysosomal cystine transporter L homeolog): acts upstream of or within, IEA
- slc7a11.L (solute carrier family 7 member 11 L homeolog): acts upstream of or within, IEA
- slc7a11.S (solute carrier family 7 member 11 S homeolog): acts upstream of or within, IEA
